GO term: positive regulation of apoptotic process involved in morphogenesis
Species: Sus scrofa
Database: Gene Ontology annotations
Description: Any process that activates or increases the frequency, rate or extent of apoptotic process involved in morphogenesis.
Identifier: GO:1902339
Synonyms: up regulation of apoptotic process involved in morphogenesis; up-regulation of apoptotic process involved in morphogenesis; upregulation of apoptotic process involved in morphogenesis
Parent terms: is a positive regulation of apoptotic process involved in development
Regulates: positively regulates apoptotic process involved in morphogenesis
Aspect: biological process
Evidence codes: IEA electronic annotation

Genes annotated directly (3):
- NOTCH1 (notch receptor 1): involved in, IEA
- TNFRSF1A (TNF receptor superfamily member 1A): involved in, IEA
- TNFRSF1B (TNF receptor superfamily member 1B): involved in, IEA
